Organism: Mus musculus
Source: miEAA, GO Annotations indirect mature

microRNAs (6):
mmu-miR-142a-3p mmu-miR-212-3p mmu-miR-216a-5p mmu-miR-216b-5p mmu-miR-290a-5p mmu-miR-292a-5p

microRNA set: crossed form four-way junction DNA binding (GO:0000402)
